Wnt signaling network
Mus musculus, NCI-Nature Pathway Interaction Database, Enrichment Map gene sets

Note: members projected from human orthologs

Genes (28):
Dkk1, Igfbp4, Wnt7b, Ryk, Fzd2, Wnt1, Wnt2, Fzd4, Kremen1, Fzd8, Fzd9, Fzd10, Wnt3, Atp6ap2, Fzd6, Fzd5, Wnt7a, Kremen2, Wif1, Lrp5, Wnt3a, Fzd1, Ror2, Fzd7, Lrp6,
Rspo1, Wnt5a, Cthrc1
